# TUFM

Organism: Homo sapiens
Source: Harmonizome dataset Pathway Commons Protein-Protein Interactions
Set type: interacting protein
Association: protein-protein associations from low-throughput or high-throughput protein-protein interaction data
Measurement: association by data aggregation

Tu translation elongation factor, mitochondrial. This gene encodes a protein which participates in protein translation in mitochondria. Mutations in this gene have been associated with combined oxidative phosphorylation deficiency resulting in lactic acidosis and fatal encephalopathy. A pseudogene has been identified on chromosome 17. [provided by RefSeq, Jul 2008] (NCBI Entrez Gene Database, 7284)

Genes (2427):
FUBP3, SRSF10, GTPBP4, PTPN11, UBL4A, ITGA5, SNRPC, IQGAP2, PC, ITGB2, MRPL32, NUP155, SLC25A3, TRMT112, SRSF5, RBM15B, PPP1CA, BCKDHA, GAPDH, CSTF3, KPNA2, WDR77, TUBGCP3, IQGAP1, RALGAPA1,
UGDH, GPC6, RAB8A, EIF6, KIAA0319, FUBP1, CLTCL1, PRRC2A, TUBB3, ANK2, USP48, FARSB, RPL12, ACTG2, MRPS24, COPS5, SAFB2, SYNCRIP, RPS26, PSMC5, CUL1, NUP205, SLTM, LSM6, DST,
MCM2, NOLC1, RAI14, SMYD4, RPS9, RCBTB1, EPPK1, MRPS34, HECTD1, DBN1, GNAS, SHC1, BAG4, TRAFD1, MIF, PIK3R4, IL1B, RPL34, PSMA1, XKRX, HEATR3, MYH14, GLUD2, RPS3A, CRKL,
UQCRC1, RPS24, FAM120A, KRT77, MRPL37, ANXA6, AKAP8L, ESF1, RPL27A, ZC3HAV1L, SRPX, ECI1, NDUFS3, ASNS, ACTN4, ATP2B1, XPO7, KARS1, MTA2, POFUT2, EP400, H2BC14, HSPH1, CSDE1, ACTR3,
ZNF541, CHD4, SART1, SCFD1, RBM4B, POLR2B, TRAF6, YAE1, MYH10, PPIP5K2, PLOD1, AP1B1, GAR1, HNRNPUL1, PRR11, MRPL55, PCMT1, C4A, BCL2L2-PABPN1, FAM117B, RPS21, RBM10, ABCA9, SKA2, ATXN2L,
TRMT10C, SPTLC1, CDV3, EEFSEC, DENND6B, UBA52, ACAD9, SUGT1, TUBB1, ILKAP, ZSWIM7, TAOK1, IQCB1, INTS3, HSDL2, ARPC5, TARDBP, PLIN3, GRK3, MPG, IMMT, S100A7, WASF2, CSNK2A1, ZNF586,
PPP1R12A, ACTN2, HNRNPH1, TNFAIP2, GTF2I, UQCRFS1, CTNNA1, TSLIG3B, ELAVL1, PTGES2, RPL22, DNAJC9, RPS27, YTHDC2, CKAP4, BPTF, YWHAG, VTA1, GOLGA2, RIF1, QARS, NCKAP1L, ZYX, MRPS11, MRPL44,
ETV3, CAMK1D, CUL2, KANK2, COL17A1, STAT1, LRP1B, LARS1, KRT6C, HNRNPD, NME1, PPIH, KIF5A, RDH13, FANCM, PSMC6, SDAD1, NEDD4, MTHFD1L, DPYSL2, TPH1, MAP3K7, HIP1R, CEP170, CKAP5,
HTRA1, GULP1, RBM22, ACOT9, TIA1, UBAP2L, UBA1, WBP2, NME2, MRPL47, COA6, CYRIB, H2BC3, RPL28, BOLA2, MRPL58, TRMT6, SREK1, MCM4, CCT8, CUL4A, GTF3C4, HAT1, MCF2L2, SF3A2,
PARP1, WDR5, GMDS, PFN2, HSP90AA4P, PLRG1, WBP4, ATP6V1D, EEF1E1, TNPO2, CNOT11, LYPLA2, NARS2, OTULINL, RAB5B, PPP2R2B, PARVB, ATP1A3, SF3A1, RBM12B, MACROH2A1, ZC3HAV1, RAB14, GFPT2, MRPL18,
PPP1CB, ARL2, GSTP1, RPL13, PRKCD, ZNF326, MAP1A, CDC27, RPS13, MMS19, RAP1B, MRPS10, RPUSD3, HNRNPDL, SNRPA1, TSR2, SUPT16H, IARS1, GSN, ARPC3, TUBB4A, SSRP1, MYCBP2, RPL23, VARS2,
YWHAZ, CLPB, HERC2, MRPL11, NUDT21, CCDC86, SRP14, ARF4, TFAM, RPL6, UBE2L3, UPF1, DIMT1, TJP1, TRIP12, KMT2A, PLA2G4A, SKA1, VDAC1, RTRAF, CHTOP, SRP68, GNB3, LMAN2, SUCLA2,
EXOSC10, PGM3, APEH, VAV2, KRT9, EIF4A3, PTS, PDK3, MYO1F, UBE2Q1, ABCF1, RBM3, CHAF1B, NUSAP1, MRPS2, NACA, TUBA3E, XYLT1, NAIP, POGZ, PRDX2, NENF, MRPL41, NCSTN, SEPTIN7,
SMC6, VPS33B, DNAJC13, MRPL51, MMUT, GRPEL1, TGM1, PDIA3, ZNF638, RPS15A, FLII, TRIM28, DNAJA3, PIKFYVE, CHERP, PPP1R10, EXOSC1, PTOV1, MACF1, CLEC11A, MAD1L1, TNFRSF1B, RCC2, SCO2, GSTM1,
GNB2, LMBR1, ERBIN, MRPL15, HLA-B, AURKB, RPS4X, ATP1A1, TRPM1, UQCRC2, RPL4, ATP6V1H, CNOT10, PHLDA1, SRSF7, DNM1L, FLNA, MRPS6, NOP58, RTCB, ATP1A4, DDRGK1, SMAP1, SRRT, PAK1,
LAS1L, MRPL28, KIF5C, MDN1, TIMM50, APBB1IP, WDR48, BMI1, TRA2A, ARID1A, PSMA4, HCFC1, ZBTB40, SCFD2, ERBB2, CD59, NOMO2, PAIP2, SEC23B, AARS1, CHD7, SSR4, VDAC2, MED26, UBE2M,
LMO7, NAT1, CEP55, MBNL1, RANBP2, MCTP2, BMS1, PMPCA, PHGDH, MYO1D, FKBP8, MSN, S100A8, DNAJB8, CDC42, XRN2, PCBD1, MAP7, IDH1, PYGB, IFI16, SHMT2, POLRMT, HSPA7, EIF3A,
VIM, IGKC, H1-0, RO60, RCN2, WASF1, MRPS18C, LPCAT2, HACD3, CBX3, GTF2B, ACIN1, SEC24C, MFAP4, TDG, MRPS18B, CLPTM1, FLOT1, ATP5PB, AK2, HSPA1L, KRT16, MRRF, SCCPDH, STXBP2,
HSP90AB1, HBZ, CTCF, MRPL49, KLC1, CD2AP, ATP5ME, TCERG1, SF3A3, SF3B1, LRPPRC, CLGN, HCFC2, MRPS14, PKN2, CIP2A, FUS, MRPS16, DUSP15, GABRR1, UBA5, PTCD1, TBC1D2B, MUC3A, MRPL50,
GLA, EIF2S3, MRPL54, PIK3CB, CAVIN3, S100A14, PCBP1, UBD, CCDC88C, DPM1, MMP2, NSFL1C, CAPZA1, NAA38, NDUFA2, ENO1, IK, GRK2, ANXA2, CBX5, GMFB, RPS7, DOCK7, FARSA, HSPD1,
ATP5F1D, SCRIB, M6PR, EIF2S1, EIF3H, KIF2A, CCNB1, COPB1, HDAC5, SNRNP70, LIMA1, ACTN3, SAFB, SMARCD1, PRDX6, MKI67, SLFN5, HNRNPA1, NFKB1, KRT17, RPS23, PDHA2, RUVBL2, ANKFY1, CUL4B,
DDX42, SRP19, CALD1, OGT, PPT2, LRWD1, MRPS31, ANXA1, CYCS, SART3, RPL10L, TPM2, RACK1, DIP2B, GNA12, ACTR2, NCAPD2, LYPLA1, CCT7, PDCD6, MRPL46, PITX2, CORO1C, ADAMTS20, FXR1,
KHDRBS1, ABCA1, CIRBP, PAN2, ERLIN1, CBS, LCP1, XPOT, PARS2, NCAPG, CDC37, ATAD1, RBM7, EIF3L, KRT10, XPO6, MRPS35, CPSF1, SNCG, GTF3C2, H1-10, TUBB8, LSM3, EXOC3, PICALM,
MRPS9, NEFH, BUD23, RPL13A, ALDH18A1, SLC16A1, CALCOCO2, BLM, MICU1, GM2A, SEC11C, GLO1, TSLIG3A, MORF4L1, UBE2NL, TTI1, DDX1, GNAI3, CTBP1, MAP3K1, API5, TAF12, GFPT1, TUBGCP2, MRPS17,
MAP1LC3A, DHRS7, KRT6B, YBX3, ZFP91, TTBK2, EXOSC9, GPATCH4, LDHAL6A, GRWD1, MRM3, SHMT1, RPS6KA2, RNPS1, DHX8, PRPF8, PIK3R3, KCNH2, SET, CPAP, H2AC7, KRT1, GNA14, TRUB1, MRPS26,
GRK5, SPTLC2, TRRAP, SH3BP1, GPS1, PPP1R9B, PSMA5, ATG3, SGPL1, FMNL1, NDUFAF3, ELFN1, SUB1, JUN, PPIL1, KRT81, RTN4, MTX1, AGL, MRPS21, ATP5F1A, RBM27, UCHL5, MED16, DHX58,
CFAP91, NOP2, AP4B1, CAPN2, SNRPD1, TRIM29, EIF2S2, FOXK2, PRPF38B, DDX21, SEC23A, PRDX5, PACS1, PTPN23, PRPF31, PMPCB, CHD1L, NR2F6, SEPTIN2, NIPSNAP1, EXOC4, TBCD, KCTD12, CCNC, GTF3C5,
SAMHD1, DARS1, HADHB, DLST, DNAJA2, ETFA, TYMS, IGF2BP2, MRTFA, COPS3, RASSF1, INTS13, PABPC4, DNAJC10, H2AC4, ARFGAP1, RPL35A, HBS1L, C18orf32, ARHGEF1, PRKDC, TEFM, PDCD10, KRT33B, AFG2B,
DOK1, NSDHL, PPP6R3, AIMP2, S100A6, MED20, RPL7, IGF2R, MRPL3, SNRPD3, DNAAF4, CCT6A, NAV3, PRMT5, AGPS, RPL15, KHSRP, PTBP1, TRAK1, OLA1, ABCE1, PES1, KRT2, NT5DC2, PTPN1,
GGH, H3-4, CARM1, CBR3, YWHAB, GDPD1, OFD1, CYP2C8, NELFB, SMCHD1, H1-2, PHF6, TUT4, NAP1L1, ST6GALNAC6, ACTC1, EIF3F, EPHX1, BCAS2, VRK1, ATG4A, TNRC6B, GABARAPL2, TUBA4A, PBRM1,
SMARCB1, MVP, MYL6, SLC25A12, ATP5PD, RPS16, LYAR, RPL10A, GLUD1, HDHD5, GNB4, SEH1L, ETF1, PELP1, KNDC1, TOP1, NUP133, IST1, PLOD2, RPL3, SMARCC1, TLN1, POP1, SUSD1, STRBP,
FYTTD1, SLC27A2, SEC31B, MRGBP, CUL9, UBL5, TUBA1A, MTRF1, PUM2, SMU1, SLK, RRP12, FDFT1, PRKN, PRMT1, NOP9, MED12L, ARHGAP4, BRWD1, POLD1, GNA13, KRT13, RPS14, UBR4, MED27,
SHROOM3, ISCA1, UTP3, NIBAN2, COX4I1, RPL14, LOX, GADD45GIP1, DEPDC7, BCLAF1, CSE1L, LIMS1, AFDN, GATAD2A, SCYL2, TRMT61A, SQSTM1, KRT3, NOP56, CTPS2, GALK1, AP1G2, EPS8L2, BABAM2, DNM1,
MAGEB10, H2BC9, MED15, DNAH8, DDX39B, ILK, H3C2, PSMD13, MRPS12, FLG2, CPSF2, HNRNPK, CAPRIN1, SNRPA, AIFM2, STK4, PRG4, HELLS, NCOR1, BICRA, BUD31, GLDC, ATP2B3, BAZ1A, TTK,
CCT2, PREX2, SCAMP3, WDR33, WDR1, NDUFV1, ALDH2, JAK1, KRT71, SMTN, CDIPT, EIF4E, PKP1, PKM, RAB6A, RPL21, SF1, RPL5, EIF5B, ARF5, EEF1A2, CLTA, MED17, MRPL23, AHSA1,
WASHC5, MTHFD2, STAT5B, PEF1, RAVER1, TMED9, MRPL39, SERPINB8, ENAH, FZR1, ZNF106, MRPS15, RPS29, NIBAN1, KBTBD6, ACP1, NSF, HSP90AB4P, MED12, VPS4A, NR2F2, GMPS, UBXN1, MYCBP, PRKAG1,
CCNT1, HUWE1, NPR1, LARP1, XPO1, MYC, MICU2, CSTB, SUMO4, TMPO, MCM5, CKB, IKBKB, APMAP, ETV6, EPRS1, KIF20B, RBM45, HSPE1, KLHL12, PPP2R3B, KRT31, PSMC1, NXF1, RAC2,
NAP1L4, CFL1, MED25, CAVIN1, ASL, KRT78, TMEM161A, RPLP2, ATP1A2, ALAD, SRRM2, EIF3K, IRGQ, NOM1, ATG7, TMEM33, RPTN, ALDH8A1, H2BC13, SGO2, SEC61B, BRIX1, USP39, CSMD2, NUP93,
STIP1, SNX3, METTL13, EEF1B2, LIN7A, MASP1, CHCHD3, NQO1, MTHFD1, YWHAQ, EXOC5, FN1, NELL1, IPO7, TRAP1, KIFBP, UBE3C, EIF3D, MATN4, SLC25A1, ILF2, DCPS, POLR2C, PRKAR2A, EEF2,
ACTL6A, CHCHD1, RPRD2, DDX24, MYO18A, AKAP8, RPP30, CDK1, MDH2, KTN1, AZGP1, CELF1, ACTN1, NEK9, FHOD1, MALSU1, NDUFS8, TUBB2B, NR2C2, TMPRSS11A, U2SURP, FNIP1, SPECC1L, DHX16, HNRNPL,
FARS2, RPL36, MYL12A, RBM42, ATXN10, BRD10, GGCT, MRPS18A, IARS2, ARHGEF2, LONP1, EPN1, RAB7A, GMPPA, WAPL, GFAP, HSPA8, YY1, TMOD3, SEC61A1, LRRC40, MSH6, R3HCC1, AURKA, PRPF40A,
MTG1, PDIA6, TAF9, LDHB, GEMIN4, DDX5, PHB1, ZNF207, AHNAK, DCTN2, DSG4, CDC42EP1, PSMD12, SIRT7, AGPAT5, ANKHD1, SDHB, LRRC15, ATP5PO, HNRNPH3, NSMAF, ZNF510, SLC25A11, PPP6C, NOA1,
NDUFS1, DARS2, BRD8, NOP16, EPB41, SUPV3L1, PGRMC2, MEMO1, MED23, HSPA6, BTAF1, HSD17B10, HDAC2, THEM6, DNAJA1, ACTA2, MARS1, EXOSC2, RAD21, TEX2, XRCC6, TRUB2, PUSL1, EMD, RBBP7,
CNOT1, ADRB2, GNB1, PCBP2, ERLIN2, FERMT3, DNAJC7, TNS2, DDOST, H2BC7, CDK19, HSPA12A, DDB1, PLEKHH1, ALPK3, HACL2, KIF11, U2AF1, PLOD3, CSF1, TNR, SRSF2, LGALS1, H2BC21, MAP1S,
MPP2, RPL7A, CLPX, RAB11FIP5, B3GNT1, RANBP6, PNN, ACTG1, GNPAT, KCNG3, ORC3, NBN, ACSL1, ATP6V1A, DLD, CERS1, CSNK2A2, IDH2, COX6C, SMARCAD1, ABCD1, NDUFA9, MED1, OAT, POTEKP,
EIF4G1, DDX6, CROCC, SRRM1, DCTN1, CYP2U1, TMX1, TECR, CNBP, ZC3H7B, CARS2, TUBA1C, SLC25A18, CDCA4, SSBP1, AQR, MED8, MON2, FGFBP1, RPUSD4, TOMM70, MAGT1, BUB1B, AGO3, GNAT3,
DACT1, RPS10P5, EHD1, DHCR24, ARID5B, DDX39A, ATP5MG, CBL, CALR, RPL11, ATP6V1B2, NIP7, PPP2R1A, FOXK1, LSM12, SUMO3, FLNB, CPNE3, POLE, MYO6, S100A9, RRM1, ATP4A, CPSF7, PKP2,
FBL, PLS1, RBMXL1, ZNF354B, ORC2, PPA1, PSMD11, HSD17B4, SRSF11, PLS3, MRPL48, POLR2I, MSH2, TUBB2A, LSM7, DYNLRB1, EXOSC5, S100A16, NUP160, ACSM3, QKI, SGK1, NCAPD3, RPL37A, PI4KA,
DCD, SUZ12, HNRNPA2B1, TGM3, AGFG1, DDX19B, FLAD1, SYK, ANLN, MYL1, AUP1, MYO1C, METTL17, HOXB5, RCC1L, RPS8, RPS12, ANP32B, IGF2BP3, EIF3C, MRTO4, NCAPH, CHD8, SLC2A1, SLIRP,
ACACA, CTSA, TSFM, ACO2, DAZAP1, SEC24A, KIF4A, KRT14, NONO, RCOR1, PRPF4, ECH1, HNRNPU, RBMX, KMT2D, AIFM1, RFC2, PWP1, PPIL4, LPCAT1, MTPAP, EIF4G3, RPP38, BCL7C, SLC1A3,
PLAA, RFX7, AMPD1, MRPL12, RAC1, DYNC1LI1, DOCK2, RAD18, NME4, CDK9, C8orf33, CRYBG1, NPM1, MTA1, ASB14, EIF3M, ZWILCH, APRT, CYB5R3, B2M, RBM25, LRRK2, ALYREF, NOC2L, TUBB6,
NUF2, RPL17, ARPC4, QPCTL, ITGA4, VASP, POLR1C, TUBB4B, RBBP4, SNRNP200, POLD3, SNX19, SLC7A5, MAPRE1, SSR1, PSMD3, RPS2, SLC25A6, XPNPEP3, TOX4, MRPL1, SH3RF1, ABLIM3, AKAP1, HSPA4,
TWF1, OBSCN, RPL38, GPI, HSP90AA2P, COPS6, TUBA1B, GUCY2F, DNAJB6, GLRX3, PUM1, DAPK3, BANF1, MPRIP, RFC4, CDC16, RPS17, SRSF9, CCT3, THOC2, MYBBP1A, MTDH, TEX10, HOXA10, RPF2,
INTS12, PPA2, RPL7L1, SEC63, GCN1, VAMP8, LIN7C, PSMD7, ASB10, SACM1L, ALDH1B1, MRPL19, CFL2, SAMD9L, PDXK, DGAT2L7P, ASB12, RALY, SLC25A5, ATP2A2, ARFGEF2, PPIA, PCCB, SUMO2, CAPZB,
FASN, LBR, OXSR1, ENGASE, EIF4A2, SLC1A5, SCIN, ERH, ABCB7, ATG4B, MRE11, MAGED2, TFB1M, AKR7A2, CORO1B, H1-1, PIK3R1, MCU, FBXO6, DIRAS2, PGAM5, RBM17, IPO9, PRKAA1, PUM3,
PNPLA6, GTPBP10, PLPBP, PCNA, CTR9, CYBA, CLINT1, TMC1, POLG, PRPF39, SARS1, NUDC, CSNK2B, CBLB, GRB7, DHX15, PFKM, ZCCHC8, PPP2CB, MAP3K5, KLHDC2, MIB1, ADAMTSL4, ESD, CYRIA,
PSMD1, JUP, KIF27, RPS5, FAF2, PDCD6IP, DSG1, SYMPK, RAD23B, GRSF1, NUFIP2, MARCKS, PSMB6, FLCN, SENP3, HEATR1, PDS5B, MRPS25, DECR1, HNRNPCL1, ARID4B, HSP90B1, DBT, RASSF5, AASS,
GVINP1, SEC31A, MAP4, KPNA1, CENPV, P4HB, SPECC1, MMAB, MTREX, PSME3, VPS35, MRPS30, HK1, DIAPH3, MRPS28, FLOT2, RBM14, SRSF1, ATAD3C, MBD3, DOK7, TMEM131L, KRT82, CARD9, CYP51A1,
ATP5F1C, PYCR1, MTRES1, PKDREJ, PADI2, RAB5C, KTI12, PML, CDK12, SMC3, LMNA, RPS19, FYCO1, PPP4C, VAPA, EWSR1, UPF2, BEND5, SFXN3, CTPS1, MAP2K3, KRT5, IMPDH2, AP2B1, CYFIP2,
STBD1, PPT1, MRPL24, ATM, HSPB1, UTP14A, CYFIP1, MDM2, STOM, ATP2A3, MRPL38, PRDX3, NDUFA13, NAE1, CNP, RPS28, FOXC2, MIDEAS, IGHG1, IRS4, USP15, CBFB, SBNO2, MRPL16, TAF15,
ENO2, SRP9, DMAP1, SRI, MOV10, STMN1, NOC3L, NUDT1, CHMP4B, RIOK1, NDC80, APOE, SYNE1, NFIC, MORF4L2, DDX19A, ZC3H15, PRR4, INPPL1, PTK2B, GTF3C1, MCM6, STAT3, UFL1, EEF1G,
SRSF6, ACSL4, MRPL27, EDC4, HLTF, MOGS, RFC1, SHE, NEXN, HADHA, FRMD6, MYH9, RPL32, TRABD2A, INSM1, OPHN1, MRPL45, NDUFB4, NEK1, COPG1, FANCI, HEXIM1, PHB2, TUBG1, CLTC,
ACSL3, GART, YARS2, AP2M1, CDK5RAP2, COLGALT1, MRPL2, FEN1, SDCBP, GATAD2B, POLR3C, YLPM1, MRPL22, ACTB, SLC25A24, PSMD5, OTUD4, POLDIP2, IQGAP3, PRPH, RBM39, VDAC3, ARHGEF7, H2AC19, RPS25,
GPAT4, RARS2, VSIG8, RFC3, KRT6A, XPO5, CCM2L, TBC1D15, RRP1B, ARAP1, TPI1, EHD4, STT3B, YBX1, TAF2, ATAD3A, CPSF6, ANXA7, RACGAP1, GNAI2, DYNLL1, TRIP13, GPC4, INTS1, MAP1B,
TMEM160, TPM1, SFPQ, SF3B5, LGALS3BP, ATR, AGK, WDR62, HSPA9, POLDIP3, MRPL17, MCM3, SMARCE1, STRAP, HNRNPAB, PCF11, NFIL3, SMC4, SDF4, TOMM34, DHX9, BAHCC1, PPP1CC, ROCK2, DHX57,
CAMK2D, TNRC6A, HDAC1, POLR1A, SLC39A7, ARFGEF1, TTLL12, NAPA, MYL4, XRCC4, CHI3L1, DOCK1, SNRPF, TAGLN2, THRAP3, KALRN, DYNC1I2, HP1BP3, MACROD1, PRKCZ, MRPL43, SNUPN, ITPR3, SHOC2, RBM4,
H2AZ1, ANKRD17, GNAL, RPLP0, DPY30, RAB2A, CNOT3, MED24, POLR2E, KRT80, PRKACA, MED13L, COASY, HARS1, TUBA3C, HSP90AA1, TARS2, HAX1, CALML5, SOX15, SOS1, EXOC1, EXOSC3, RPS27L, AGPAT1,
YWHAE, RPL35, IPO5, MRPL20, PYCR2, AAK1, FERMT1, RAN, SPTBN1, SNRPG, SEPTIN9, NCOA7, TFG, RPL36A, U2AF2, UBC, S100A10, SKA3, CFLAR, PPP2CA, TAOK2, PRDX4, DDX50, EBNA1BP2, RBM28,
LANCL1, NACA2, PMVK, SIK2, MED9, SNW1, PNP, PAWR, SLC25A13, VAT1, DPF2, THNSL1, TBL2, MUC5AC, ACLY, SDHC, HSP90AB2P, TBL1XR1, LSM2, GSTM3, BZW1, SFXN1, H3-3A, SMARCA5, RAB4A,
AP1M2, HNRNPR, TIMM21, USP10, RPS6, PSMA7, CDC5L, EXOC7, HEXB, CAD, RPL18, PRKCI, RPL27, LDLRAP1, SRPRB, WDFY3, NSUN2, HM13, SDHD, HNRNPC, PSD4, PLK1, SLC25A22, HARS2, SPTAN1,
EHHADH, TXN, UNC45A, NCOA5, EIF4H, ACACB, BZW2, SMARCA4, SVIL, PRKAR1B, DIAPH1, RAG1, RAB10, LTV1, PABPC3, ATRX, MYO1A, PTGS2, ZZEF1, RPL10, DYNC1LI2, RAP2B, PRSS1, MCC, LCN12,
H4C6, AFG3L2, SHANK2, CHMP2A, HNRNPA0, FLG, USP24, MTAP, HPSE, CAPG, EEF1A1, NUP37, MRPL10, CAP1, CAMK2G, PDLIM7, ADNP, MED13, FANCD2, HTATSF1, NKRF, ERRFI1, EPC1, CAT, IL16,
HYOU1, FAU, CAND1, FTSJ3, SRP54, HLA-A, DDX17, NSUN4, TPR, DNAJB12, NUP107, SND1, MFHAS1, ACSL5, MCCC2, CPSF4, TWNK, TTC9C, CLIC1, TMLHE, DHCR7, DDX27, KRT85, ATP1B3, MYO1B,
TTN, NDUFS2, BYSL, PEBP1, ACTBL2, CUL3, SMARCC2, KIFC1, AP2S1, PPP1R2, KIF21A, IQSEC1, AP2A1, DDX51, PSMD14, EXOSC6, MTPN, MAP1LC3B, EIF4A1, DDX54, RPLP1, GNB1L, CORO7, RBM15, CPT1A,
RNH1, H1-3, SF3B2, RAB11A, XRCC5, UCK2, VCAM1, CSTF2, CTNND1, RPS4Y1, PNO1, TCP1, TM9SF4, TUBA8, PSMA6, CIZ1, ACTR1A, HMGB1, GRB2, MMP14, NACC1, PARVA, CLP1, ACOT8, RBM26,
SRP72, RPSA, KRT18, RBM19, LUC7L2, WDR18, RING1, ENG, PSPC1, ZNF703, SPTBN4, MRPS23, MCM7, HBE1, TFRC, NUP188, SF3B4, RIMS2, MAX, TNFRSF18, POP4, NSUN5, PAICS, PRPF3, SNRPE,
DDX20, RUVBL1, SIPA1L3, H2AZ2, HBG2, PAFAH1B2, RPS6KA3, HSPA1B, ATP2A1, NIPSNAP2, KRT19, DIS3, RPS15, BCAP31, OSBPL8, XPO4, MGST1, RAE1, CD81, ERBB3, SMC1A, TPP1, EFTUD2, ALDH1L2, SERPINB3,
PAFAH1B3, MLH1, PSMC3, UBB, C19orf53, OPLAH, DDX28, SCYL1, KIF5B, C1QBP, GSDME, HDLBP, DHX30, PSMB2, HNRNPUL2, TRIM41, EXOC2, PAXIP1, PDIA5, TNPO1, LRRFIP2, FSCN1, STAG1, DHRS7B, NUP88,
DNAJB11, TSG101, CARS1, ARL8B, STON2, TRIM25, MRPL9, CTBP2, ACTR1B, SNRNP27, RUNX2, SRM, PFKP, HMGB2, NPC1L1, ATG16L1, TP53, HNRNPH2, ERGIC3, NLRX1, NAT10, EIF2AK2, EIF3G, KRT75, PTGES3,
TNKS, PPP3CB, PSMC4, SYNPO, FIP1L1, OGDHL, ITGB1, UTP23, SPG7, CNTN5, PFN1, WIZ, FASTKD1, G3BP2, POLR2H, DPM3, HIRA, TARS1, DNM3, RBBP6, KDELR2, TSR1, MED4, RPS6KA1, MRPS7,
LETM1, CDC23, PRH2, KRT76, EXOSC4, FMR1, AGO2, LSG1, MAP7D1, LRRC47, GSPT1, MPHOSPH10, ZNF516, CCNA1, SRPRA, PDHA1, DOCK8, STOML2, SACS, ALB, DDX18, AJAP1, RPS11, PFDN2, MYO15B,
DLAT, HNRNPM, ABCB1, MRPL4, ACADVL, CTSD, COPA, KRT32, RPS6KA4, SMC2, PYGL, CBR1, COMT, POLR1G, AGO1, MAPK1, PABPC1, KRT24, TUBB, KRT27, PIK3R2, OGDH, EEF1D, MARK2, IGF2BP1,
AUH, WIPF1, BUB3, TRIM45, ITGAL, ARCN1, EMG1, FZD10, CNN3, GNAO1, TRIM21, AP2A2, ABRA, CPT2, PPP5C, KIF12, MATR3, MED14, RPL24, RPA1, SNRNP40, PIK3CA, GNL3, EEF1A1P5, RECQL,
ANO5, WRNIP1, OXA1L, SUGP2, FAR1, MAP2K7, GPR158, FASTKD2, SEC24B, LBX2, UBE4B, PPP3CA, KRT7, DRG1, SSB, SF3B3, SRSF4, EPS15, FAM91A1, PURA, DUT, RPS10, MAST4, STT3A, TOR1AIP1,
SARS2, GSTK1, DDX56, HBG1, ZNF740, CDSN, DKC1, SNRPD2, ESYT1, ABLIM1, MCCC1, RPL30, FTO, SNRPB, PRKACB, RAD50, S100A2, PSMB1, LGMN, COPG2, RARS1, UBASH3B, EIF5A, FOSL2, MAGI1,
SUMO1, NCLN, MRPS22, STK3, TIAL1, RPL26L1, VCP, PUF60, SUCLG1, HNRNPA3, PUS1, RPN1, CTTN, HBA2, ASB17, THOC1, PDLIM4, DDX46, KLF10, CHEK1, NOP14, PABPN1, UBA7, DDX41, DIDO1,
PCM1, PPP2R1B, SUN2, SPATA31H1, ACTA1, PGRMC1, RUNX1, AAMP, ASPH, CSK, LGALS7B, CACNA1G, PARP4, POLR3A, FKBP4, CPSF3, SPAG5, PNPT1, CDK3, KEAP1, MGME1, CDK2, NUP214, DAP3, ESYT2,
APOBEC3B, CAPNS1, SMARCA2, CCT5, MYLK2, PRPF6, CACYBP, SURF4, MYO3B, RPL23A, VARS1, RNMT, NARS1, PFKL, SMN2, CTSH, HSPA2, RPL19, CSTF1, AP3B1, SEC22B, GNL2, MLKL, NPTX2, GEMIN5,
POLR2A, NCOR2, LAD1, SLC3A2, NRDC, PRORP, CALM1, SMURF1, ATL3, DYNC1H1, MCAT, KIF2C, UBE2N, PIN1, GTF3C3, NOP53, MRPS27, SNRPB2, ATP2B2, H1-4, ZBTB18, KMT5C, PAK4, NUP98, LDHA,
ZFHX3, RECQL4, EGFR, IKBIP, RBBP5, DDX47, NQO2, SNU13, VCL, UNC80, ZMPSTE24, RNPEP, PPP2R5E, HSPA4L, PHF20, ILF3, ALDOA, GARS1, RPL8, KRT8, NBR1, RSL1D1, PCCA, UBTF, EIF3B,
PON2, NOMO1, CHD3, MTIF2, LUZP1, SUCLG2, UACA, NAA15, DNAJB2, PGD, PSMA3, AHCY, PKP3, FLNC, PDHB, LAMA5, RPS6KB2, NCBP1, SETX, COPB2, LRRC8C, ZNF787, LRRC59, TFB2M, SQOR,
FABP5, ADK, SUPT5H, PSMD2, EIF4G2, PRDX1, NUP210, HLA-C, RNF2, IKBKG, EIF4B, COQ8A, EIF3I, NELFCD, RBM34, BUB1, CDKN2AIP, YTHDF3, RFC5, ALDH6A1, CSTA, SLC25A4, SERPINH1, RPL26, SDHA,
AFG2A, COXFA4, ACAT1, IGHA1, YTHDF2, ABCF3, HTR7, DNM2, DHX36, PLCD3, NGRN, EIF5A2, AIMP1, ERAL1, PSMC2, HNRNPF, CANX, ALDH3A2, IPO8, PPP2R2A, ATP2B4, RRP1, RPL18A, NIPBL, HK2,
ARPC1A, SERBP1, ERP44, DDX23, MED29, MRPL13, NTPCR, ZC3H18, RDH11, RPL31, NUP153, RANGAP1, G3BP1, RBFOX2, ZCCHC3, BABAM1, CUL5, DDX3X, ARPC2, LLGL1, VAV3, EIF3E, CDC73, HPRT1, ARG1,
TENM2, PLEC, ELMO2, CNOT4, GABARAP, KPNB1, DENND3, PSMB5, RAB3GAP2, ATP5F1B, ZC3H4, RPS18, MRPL40, SLC25A10, TUBAL3, COPE, CSNK1A1, MRM1, CLSTN1, PDIA4, FRMPD4, YME1L1, VAPB, AHNAK2, CDC26,
AARS2, SERTAD4, EPB41L1, ANAPC1, AGO4, RBMXL2, LARP4, PRPF19, RRS1, PTCD3, NUDT16L1, F8, MYO1E, ME2, KDM1A, ATP6V1G2, RPS3, BAG2, PSMD6, CCT4, USP36, VAC14, HSPA5, RCC1, KYAT3,
MSH5, TMEM214, NOC4L, MAP2K2, THOC6, RPS20, YAF2, RBFA, CLCC1, H1-5, PALD1, DSP, HSD17B12, PRRC2C, SPRTN, MAT2A, CLU, ATAD3B, MRPS5, NUCLEOLIN, BAG6, CAPN1, GSK3B, MRPL14, KRT35,
MRPL21, SRSF3

Link: http://www.ncbi.nlm.nih.gov/gene/7284
